subependymal
Homo sapiens, Harmonizome dataset GeneRIF Biological Term Annotations

Set type: biological term
Association: gene-biological term associations from literature-supported statements describing functions of genes
Measurement: association by literature curation

Genes (8):
AQP4 BRAF MTOR NES NOG PBK TSC1 TSC2
